# antennal lobe glomerulus DL2

Organism: Drosophila melanogaster
Source: FlyBase phenotype annotations (phenotypic class, or the anatomical structure affected)

Dorso-lateral glomerulus of the adult antennal lobe. There are two of these, which lie ventrolateral to glomerulus DL1 and dorsomedial to glomerulus VL2a.

Genes whose perturbation gives this phenotype (2):
- lz (lozenge): lz<48f> PMID:3129325; lz<3> PMID:3129325
- nub (nubbin): nub<2> PMID:17220884

Identifier: FBbt:00003969
Synonyms: antennal glomerulus DL2
Parent terms: is a adult antennal lobe glomerulus
